Organism: Nakaseomyces glabratus CBS 138
Source: Gene Ontology annotations
Aspect: biological process
Evidence codes: IEA electronic annotation

Genes annotated directly: acts upstream of or within, IEA (7):
CAGL0C00539g, CAGL0J08184g, CAGL0E05632g, CAGL0B03773g, CAGL0H03399g, CAGL0D02178g, CAGL0M08272g

Further genes annotated to more specific terms (6):
CAGL0J01375g, CAGL0E06468g, CAGL0G03619g, AUT4, CAN1, CYN1

GO term: amino acid transport
The directed movement of amino acids, organic acids containing one or more amino substituents, into, out of or within a cell, or between cells, by means of some agent such as a transporter or pore.
Identifier: GO:0006865
Parent terms: is a transport
Child terms with annotated genes: amino acid transmembrane transport (5); acidic amino acid transport (1); basic amino acid transport (3); neutral amino acid transport (3); L-amino acid transport (5)
